SLC1A4 (Homo sapiens): relations recorded in curated interaction databases

SLC1A4 interacts with AGO2 (BioGRID) [PMID 29955039]; CANX (BioGRID) [PMID 35271311]; CD81 (IntAct) [PMID 32900848]; CFTR (IntAct) [PMID 36012204]; CREBBP (BioGRID) [PMID 32238831]; ERVW-1 (HPRD) [PMID 12050356]; F2RL1 (IntAct/BioGRID) [PMID 28298427]; GGT5 (IntAct/BioGRID) [PMID 28514442]; HRAS (BioGRID) [PMID 30639242]; HSPA1A (BioGRID) [PMID 32687490]; HSPA1B (BioGRID) [PMID 32687490]; HSPA7 (BioGRID) [PMID 32687490]; HTR1B (BioGRID) [PMID 33961781]; KCNK3 (IntAct) [PMID 36012204]; KLK8 (BioGRID) [PMID 26186194]; KRAS (BioGRID) [PMID 34079125]; LGALS9 (BioGRID) [PMID 31995728]; MAX (BIND) [PMID 12808131]; MYC (BIND) [PMID 12808131]; NEK4 (IntAct/BioGRID) [PMID 25798074]; NIPAL1 (BioGRID) [PMID 33961781]; NRAS (BioGRID) [PMID 30639242]; RNF4 (BioGRID) [PMID 29180619]; SLC1A1 (BioGRID) [PMID 33961781]; SLC1A5 (BioGRID) [PMID 35271311].
SLC1A4 interacts with SLC39A4 (IntAct/BioGRID) [PMID 26186194, 28514442, 33961781]; TMEM17 (IntAct/BioGRID) [PMID 26638075]; TRIM67 (BioGRID) [PMID 36215168].